GOBP_CELLULAR_RESPONSE_TO_ZINC_ION_STARVATION
Homo sapiens, MSigDB 2026.2.Hs, GO biological process

cellular response to zinc ion starvation

Exact source: GO:0034224

Members (5):
FOS, SP7, SP1, BGLAP, TNFRSF11A
